Organism: Homo sapiens
Source: ChEA3, ARCHS4 co-expression library
Content: the 300 genes whose expression follows the factor's most closely across public RNA-seq samples

Co-expressed genes (300):
SPDEF, FOXA1, GRHL2, EPN3, XBP1, TRPS1, MLPH, NKX3-1, ESRP2, PRLR, ERBB3, ALDH3B2, HID1, CYB561, STARD10, GATA3, AZGP1, CDH1, ABCC11, TMEM184A, CYP4F23P, KLK2, ESR1, IQANK1, KRT19,
SLC45A3, SORD, RAB25, CANT1, ZBTB42, AP1M2, TMPRSS2, CORO1B, CLDN3, ESRP1, KAZALD1, RBBP8NL, AR, GSE1, PRAC1, JPT2, GALNT6, CRACR2B, TMC4, EHF, MYO5C, SLC9A2, SMARCD2, SCGB2A2, CYP4Z2P,
FKBP4, LRRC31, NECTIN4, SPINT1, RHPN1, IRX3, GPR160, ZNF217, TSPAN13, ABHD11, NHSL3, TM7SF2, SSH3, BCAM, SAPCD2, STEAP2, SLC29A2, RGL2, ZNF552, ELF5, PAK4, MUC1, DEGS2, SLC39A6, CBX2,
PROM2, ENSA, ARRDC1, PRR27, HOXC11, GGCT, SACK1H, IRX5, BICDL2, TTC39A, TFAP2C, CD24, ACP3, CYP4Z1, SLC25A10, TTC6, CDC42BPG, SPINT2, KLK3, IL17RC, APEX1, KCTD3, INHBB, TJP3, ATP8A2P1,
CRABP2, MRPL24, AQP5, LRRC26, ST14, KLK4, SLC25A6, DDR1, PPDPF, TRPM8, SYNGR2, SREBF1, ERGIC1, KRT8, EMP2, RPL22L1, IGSF3, ELMO3, RPL37, RPLP0, ARSD, HAGHL, PYCR1, NHERF1, TKFC,
LLGL2, EFHD1, AGR2, OR6B3, DHTKD1, CPT1A, HMG20B, LURAP1L, MSN, RPL38, RMND5B, SMIM22, HOXC13, AKT1, FOLH1, TFAP2A, TLN1, PIP, BRIP1, SYCP2, SELENBP1, BCAS3, MCCC1, ABCD1P5, RPL15,
SCUBE2, TRIM37, PKMYT1, ADCY6, ATP2C2, PAQR4, AGR3, HSPB1, ABCC12, TFF3, ACACA, CASZ1, PRMT6, SLC50A1, PRICKLE4, CBX8, CBX3P9, EME2, PRKACG, ZMYND8, BNIPL, PSMD6, H2AJ, JUP, SH3GLB2,
MYO6, HOXB13, KRTCAP3, SIRPA, BSPRY, AZGP1P1, EEF1G, ARHGEF16, SMIM14, GREB1, EFNA3, RPS6KB1, CSDE1, ARHGEF38, MUCL1, NMRAL1, TDRD5, CCDC78, FGF6, PALM2AKAP2, CGN, RPS3, SPON2, TGFBR2, CLDN8,
F11R, PXMP4, TDRD1, PGR, PDE9A, TMPRSS13, TSTD1, CPAMD8, SORD2P, PIK3R3, RPL35, TRAF4, ENOSF1, PFDN4, NCAPD3, RASA3, TMEM141, SFXN2, SPTSSB, CERS2, SERHL2, FXYD3, NAT1, HOOK2, HOMER2,
NAXE, CNOT12, ADAM15, KRT18, PRR15L, TMEM132A, DLG3, RRM2P2, ELAPOR1, CELSR1, PMS2, TMEM134, VAV3, RAB1B, RAB3D, IDH2, RPS7, TOB1, GLYATL2, RPS10, UNG, CHRNA2, WWC1, TMED3, NECAB3,
VWA1, GATA2, RPL8, ARFIP2, SYNE4, ANKRD30A, BANF1, PPIA, SLC2A4RG, SPATA20, HOXC10, MICAL2, PYGO2, SLC39A4, TMEM205, SAMD11, SHROOM3, SIM2, DND1, TRMT112, PTPRF, GABARAPL1, CRISP3, TPD52, ZNF664,
FASN, TESMIN, IDS, SLC25A29, COX6C, ICA1, COMT, MCRIP2, RPL12, HMGA1P3, ATP5MC2, DKK3, PPP1R18, TRPM4, DYNC2I2, RPL13A, NPDC1, LRRC75A, KLF13, NET1, ATOSA, IVD, ITM2B, LRATD2, SOX13

Transcription factor: CREB3L4 (cAMP responsive element binding protein 3 like 4)
